tube morphogenesis
Xenopus laevis, Gene Ontology annotations

The process in which the anatomical structures of a tube are generated and organized. Epithelial and endothelial tubes transport gases, liquids and cells from one site to another and form the basic structure of many organs and tissues, with tube shape and organization varying from the single-celled excretory organ in Caenorhabditis elegans to the branching trees of the mammalian kidney and insect tracheal system.

Identifier: GO:0035239
Parent terms: is a anatomical structure morphogenesis; part of tube development
Child terms with annotated genes: tube formation (26); blood vessel morphogenesis (28); digestive tract morphogenesis (14); branching morphogenesis of an epithelial tube (5); epithelial tube morphogenesis (38)
Aspect: biological process
Evidence codes: IEA electronic annotation

Genes annotated directly: acts upstream of or within, IEA (5):
jag1.L hspg2.L aplnr.S aplnr.L dll3.L

Further genes annotated to more specific terms (72):
ackr3.L, ackr3.S, adam11.L, bmp4.L, bmp4.S, c1galt1.L, c1galt1.S, clk1.L, dkk1.L, dnm2.L, dvl2.L, e2f7.L, e2f7.S, e2f8.L, efnb2.L, efnb2.S, ern1.L, fgf1.L, fgf9.S, foxi1.L, foxn4.S, fzd4.S, gdnf.L, gipc1.L, has2.S,
hey1.S, hhex.L, id2.L, id2.S, irx1.L, irx1.S, irx3.L, jmjd6.L, jmjd6.S, lhx1.L, loxl2.L, lrp2.L, mecom.S, nav2.L, nckap1.L, nrp1.L, nrp2.L, nrp2.S, otx2.S, phactr4.L, phactr4.S, pou5f3.2.L, pou5f3.3.L, rab11a.L, rbpms2.S,
rdd3.L, rfx2.S, sdc4.L, sdc4.S, setdb2.S, sfrp5.L, six1.L, smarca5.S, sobp.L, sox17a.L, sox17a.S, sox9.L, sox9.S, srf.L, srf.S, tcf21.L, tfap2b.L, vangl2.L, wnt6.S, wt1.S, XB5871033.L, XB5871033.S
